regulation of natural killer cell activation
Gallus gallus, Gene Ontology annotations

Any process that modulates the frequency, rate or extent of natural killer cell activation.

Identifier: GO:0032814
Synonyms: regulation of NK cell activation
Parent terms: is a regulation of lymphocyte activation
Regulates: regulates natural killer cell activation
Child terms with annotated genes: negative regulation of natural killer cell activation (3); positive regulation of natural killer cell activation (5); regulation of natural killer cell proliferation (1); regulation of natural killer cell differentiation (4)
Aspect: biological process
Evidence codes: IEA electronic annotation

Genes annotated directly (1):
- DCAF15 (DDB1 and CUL4 associated factor 15): involved in, IEA

Further genes annotated to more specific terms (9):
CLNK, FGR, GAS6, IL12A, IL12B, PIBF1, PPP1R36, PRDM1, RASGRP1
